# primary ciliary dyskinesia 49

Organism: Danio rerio
Source: Alliance of Genome Resources disease annotations
Evidence codes: IEA electronic annotation

A primary ciliary dyskinesia characterized by onset of recurrent respiratory infections, chronic cough, and bronchiectasis in early childhood due to defective ciliary clearance and male infertility due to defective flagellar morphology and function that has material basis in compound heterozygous mutation in the CFAP74 gene on chromosome 1p36. Situs abnormalities have not been reported.

Associated genes (1):
- cfap74 (cilia and flagella associated protein 74): implicated via orthology, IEA based on CFAP74 (Hsa)

Identifier: DOID:0070762
Synonyms: CFAP74-related condition; CILD49; primary ciliary dyskinesia-49 without situs inversus
Parent terms: is a autosomal recessive disease; is a primary ciliary dyskinesia
